Organism: Danio rerio
Source: Alliance of Genome Resources curated wild-type expression
Aspect: zebrafish anatomy

Genes expressed here (5):
- id2a (inhibitor of DNA binding 2a): (Adult, RNA in situ) PMID:26107416
- kctd12.1 (potassium channel tetramerization domain containing 12, tandem duplicate 1): (Hatching:Long-pec, immunohistochemistry) PMID:17251263; (Hatching:Long-pec, immunohistochemistry) PMID:16207761; 5 more
- kctd12.2 (potassium channel tetramerization domain containing 12, tandem duplicate 2): (Larval:Day 4, immunohistochemistry) PMID:17592620; (Larval:Day 4, immunohistochemistry) PMID:16207761; 5 more
- kiss1 (KiSS-1 metastasis suppressor): (Adult, immunohistochemistry) PMID:21325050
- xgb (x globin): (Adult, immunohistochemistry) PMID:21949889

Structure: fasciculus retroflexus
Paired fasciculus that connects the habenula to the interpeduncular nucleus.  In zebrafish the fascicles seem to gather under the raphe nucleus and don't extend to the medulla.
Identifier: ZFA:0000353
Synonyms: fasciculus retroflexi; habenulo-interpeduncular tract; habenulointerpeduncular tract; tractus habenulo-interpeduncularis
Parent terms: is a diencephalic white matter
